establishment of epithelial cell polarity
Homo sapiens, Harmonizome dataset GO Biological Process Annotations

The specification and formation of anisotropic intracellular organization of an epithelial cell. (Gene Ontology, GO_0090162)

Link: http://amigo.geneontology.org/amigo/term/GO:0090162
Set type: biological process
Association: gene-biological process associations from curated gene annotations
Measurement: association by literature curation

Genes (15):
- ARF6 (ARF GTPase 6)
- CYTH1 (cytohesin 1)
- CYTH3 (cytohesin 3)
- EZR (ezrin)
- FBF1 (Fas binding factor 1)
- FERMT1 (FERM domain containing kindlin 1)
- FOXF1 (forkhead box F1)
- FRMD4A (FERM domain containing 4A)
- FRMD4B (FERM domain containing 4B)
- LAMA1 (laminin subunit alpha 1)
- PARD3 (par-3 family cell polarity regulator)
- PTK7 (protein tyrosine kinase 7 (inactive))
- RAP2A (RAP2A, member of RAS oncogene family)
- SYNE4 (spectrin repeat containing nuclear envelope family member 4)
- TCF15 (transcription factor 15)
